Organism: Homo sapiens
Source: CellMarker 2.0
Tissue: Breast
Condition: Breast Cancer

Marker genes (1):
- ACTA2 (actin alpha 2, smooth muscle): experiment (PMID 33462507)

Cell type: Stromal cell, Breast, Breast Cancer
Cell Ontology: CL:0000499
Papers: Delineating copy number and clonal substructure in human tumors from single-cell transcriptomes. Nature biotechnology 2021 (PMID 33462507)
